STAG3L5P (Homo sapiens): relations recorded in curated interaction databases

STAG3L5P interacts with DDX39A (BioGRID) [PMID 32393512].